guanyl nucleotide binding
Saccharomyces cerevisiae S288C, Gene Ontology annotations

Binding to a guanyl nucleotide, consisting of guanosine esterified with (ortho)phosphate.

Identifier: GO:0019001
Parent terms: is a purine nucleotide binding
Child terms with annotated genes: guanyl ribonucleotide binding (92)
Aspect: molecular function
Evidence codes: IDA direct assay; IEA electronic annotation; IMP mutant phenotype

Genes annotated directly (4):
- YPT10 (Rab family GTPase YPT10): enables, IDA PMID:10394895
- GPA1 (guanine nucleotide-binding protein subunit alpha): enables, IEA
- MRX8 (translation initiation/elongation factor MRX8): enables, IMP (part of mitochondrial translational initiation; part of mitochondrial translational elongation; occurs in matrix side of mitochondrial inner membrane) PMID:34432493
- GPA2 (guanine nucleotide-binding protein subunit alpha): enables, IEA

Further genes annotated to more specific terms (88):
- ADE12 (adenylosuccinate synthase)
- ARF1 (Arf family GTPase ARF1)
- ARF2 (Arf family GTPase ARF2)
- ARF3 (Arf family GTPase ARF3)
- ARL1 (Arf family GTPase ARL1)
- ARL3 (Arf family GTPase ARL3)
- BMS1 (GTPase BMS1)
- BUD4 (Bud4p)
- CDC10 (septin CDC10)
- CDC11 (septin CDC11)
- CDC12 (septin CDC12)
- CDC3 (septin CDC3)
- CDC42 (Rho family GTPase CDC42)
- CDC6 (AAA family ATPase CDC6)
- CIN4 (Arf family GTPase CIN4)
- DNM1 (dynamin-related GTPase DNM1)
- EFT1 (elongation factor 2)
- EFT2 (elongation factor 2)
- FUN12 (translation initiation factor eIF5B)
- FZO1 (mitofusin)
- GCD11 (translation initiation factor eIF2 subunit gamma)
- GEM1 (ERMES complex Ca(2+)-binding regulatory GTPase GEM1)
- GEP3 (Gep3p)
- GSP1 (Ran GTPase GSP1)
- GSP2 (Ran GTPase GSP2)
- GTR1 (Rag GTPase GTR1)
- GTR2 (Gtr2p)
- GUF1 (GTPase GUF1)
- HBS1 (ribosome dissociation factor GTPase HBS1)
- IFM1 (translation initiation factor 2)
- LSG1 (ribosome biogenesis GTPase LSG1)
- MEF1 (Mef1p)
- MEF2 (mitochondrial elongation factor MEF2)
- MGM1 (dynamin-related GTPase MGM1)
- MSS1 (Mss1p)
- MTG1 (putative GTPase MTG1)
- MTG2 (putative GTPase MTG2)
- NOG1 (putative GTPase NOG1)
- NOG2 (putative GTPase NOG2)
- NUG1 (RNA-binding GTPase NUG1)
- OLA1 (Obg-like ATPase)
- PSA1 (mannose-1-phosphate guanylyltransferase)
- RAS1 (Ras family GTPase RAS1)
- RAS2 (Ras family GTPase RAS2)
- RBG1 (GTP-binding protein RBG1)
- RBG2 (Rbg2p)
- RHB1 (putative GTPase RHB1)
- RHO1 (Rho family GTPase RHO1)
- RHO2 (Rho family GTPase RHO2)
- RHO3 (Rho family GTPase RHO3)
- RHO4 (Rho family GTPase RHO4)
- RHO5 (Rho family GTPase RHO5)
- RIA1 (GTPase RIA1)
- RSR1 (Ras family GTPase RSR1)
- SAR1 (Arf family GTPase SAR1)
- SEC4 (Rab family GTPase SEC4)
- SEY1 (dynamin-like GTPase SEY1)
- SHS1 (septin SHS1)
- SKI7 (Ski7p)
- SNU114 (U5 snRNP GTPase SNU114)
- SPR28 (septin SPR28)
- SPR3 (septin SPR3)
- SRP101 (signal recognition particle receptor subunit alpha)
- SRP54 (RNA-binding signal recognition particle subunit SRP54)
- SUI2 (translation initiation factor eIF2 subunit alpha)
- SUI3 (translation initiation factor eIF2 subunit beta)
- SUP35 (translation termination factor GTPase eRF3)
- TEF1 (translation elongation factor EF-1 alpha)
- TEF2 (translation elongation factor EF-1 alpha)
- TEM1 (Ras family GTPase TEM1)
- TUB1 (alpha-tubulin TUB1)
- TUB2 (beta-tubulin)
- TUB3 (alpha-tubulin TUB3)
- TUB4 (gamma-tubulin)
- TUF1 (translation elongation factor Tu)
- VPS1 (dynamin-like GTPase VPS1)
- VPS21 (Rab family GTPase VPS21)
- YGR210C (uncharacterized protein)
- YHR022C (uncharacterized protein)
- YLF2 (Ylf2p)
- YPT1 (Rab family GTPase YPT1)
- YPT11 (Rab family GTPase YPT11)
- YPT31 (Rab family GTPase YPT31)
- YPT32 (Rab family GTPase YPT32)
- YPT52 (Rab family GTPase YPT52)
- YPT53 (Rab family GTPase YPT53)
- YPT6 (Rab family GTPase YPT6)
- YPT7 (Rab family GTPase YPT7)
